Curated Gene Ontology annotations of one organism
Evidence codes: EXP inferred from experiment; IDA direct assay; ISS sequence or structural similarity

extracellular region (cellular component, GO:0005576)
- G (Major surface glycoprotein G): located in, EXP PMID:3373568

host cell Golgi membrane (cellular component, GO:0044178)
- SH (Small hydrophobic protein): located in, ISS
- F (Fusion glycoprotein F0): located in, ISS

host cell cytoplasm (cellular component, GO:0030430)
- N (Nucleoprotein): located in, ISS
- M (Matrix protein): located in, ISS
- 1C (Non-structural protein 1): located in, ISS
- L (RNA-directed RNA polymerase L): located in, ISS
- P (Phosphoprotein): located in, ISS; located in, IDA PMID:16361428
- M2-1 (Protein M2-1): located in, ISS
- M2-2 (Protein M2-2): located in, ISS

host cell endoplasmic reticulum membrane (cellular component, GO:0044167)
- SH: located in, ISS

host cell mitochondrion (cellular component, GO:0033650)
- 1C: located in, ISS
- 1B (Non-structural protein 2): located in, ISS

host cell nucleus (cellular component, GO:0042025)
- M: located in, ISS
- 1C: located in, ISS
- M2-1: located in, ISS

host cell plasma membrane (cellular component, GO:0020002)
- M: located in, ISS
- SH: located in, ISS
- G: located in, ISS
- F: located in, ISS

virion membrane (cellular component, GO:0055036)
- SH: located in, ISS
- G: located in, ISS
- F: located in, ISS

GTPase activity (molecular function, GO:0003924)
- L: enables, ISS

protein homodimerization activity (molecular function, GO:0042803)
- P: enables, IDA PMID:16361428

Organism: human respiratory syncytial virus
